Organism: Pseudomonas aeruginosa PAO1
Source: Gene Ontology annotations
Aspect: molecular function
Evidence codes: IEA electronic annotation; ISS sequence or structural similarity

Genes annotated directly (1):
- PA0242 (hypothetical protein): enables, IEA; ISS PMID:27706847

GO term: 3-dehydroshikimate dehydratase activity
Catalysis of the reaction: 3-dehydroshikimate = 3,4-dihydroxybenzoate + H2O. 3,4-dihydroxybenzoate is also known as protocatechuate.
Identifier: GO:0046565
Parent terms: is a hydro-lyase activity
